microRNA set: histone H4-K8 acetylation (GO:0043982)
Species: Homo sapiens
Database: miEAA, GO Annotations indirect mature

microRNAs (476):
hsa-let-7a-2-3p, hsa-let-7b-5p, hsa-let-7g-3p, hsa-miR-103a-3p, hsa-miR-106a-3p, hsa-miR-106b-5p, hsa-miR-107, hsa-miR-10a-5p, hsa-miR-10b-5p, hsa-miR-1180-3p, hsa-miR-1202, hsa-miR-1207-5p, hsa-miR-122-5p, hsa-miR-1225-3p, hsa-miR-1226-5p, hsa-miR-1228-5p, hsa-miR-1234-3p, hsa-miR-124-3p, hsa-miR-1245b-3p, hsa-miR-1248, hsa-miR-1249-5p, hsa-miR-1255a, hsa-miR-1255b-5p, hsa-miR-1256, hsa-miR-125a-5p,
hsa-miR-1260a, hsa-miR-1260b, hsa-miR-127-5p, hsa-miR-1272, hsa-miR-1273h-5p, hsa-miR-1275, hsa-miR-1277-5p, hsa-miR-128-3p, hsa-miR-1285-5p, hsa-miR-1286, hsa-miR-1287-3p, hsa-miR-129-5p, hsa-miR-1294, hsa-miR-1296-3p, hsa-miR-1296-5p, hsa-miR-1302, hsa-miR-1303, hsa-miR-130b-3p, hsa-miR-130b-5p, hsa-miR-1322, hsa-miR-1343-5p, hsa-miR-138-5p, hsa-miR-141-3p, hsa-miR-141-5p, hsa-miR-142-3p,
hsa-miR-143-3p, hsa-miR-143-5p, hsa-miR-145-5p, hsa-miR-148a-3p, hsa-miR-149-3p, hsa-miR-149-5p, hsa-miR-150-5p, hsa-miR-154-3p, hsa-miR-155-5p, hsa-miR-15a-5p, hsa-miR-15b-5p, hsa-miR-16-5p, hsa-miR-17-5p, hsa-miR-181d-3p, hsa-miR-183-5p, hsa-miR-185-5p, hsa-miR-188-3p, hsa-miR-188-5p, hsa-miR-1908-5p, hsa-miR-1910-3p, hsa-miR-1914-5p, hsa-miR-192-3p, hsa-miR-192-5p, hsa-miR-193a-5p, hsa-miR-193b-3p,
hsa-miR-193b-5p, hsa-miR-195-5p, hsa-miR-196a-3p, hsa-miR-197-3p, hsa-miR-1972, hsa-miR-1976, hsa-miR-200a-3p, hsa-miR-204-5p, hsa-miR-21-5p, hsa-miR-211-3p, hsa-miR-211-5p, hsa-miR-2114-3p, hsa-miR-214-3p, hsa-miR-215-3p, hsa-miR-216a-3p, hsa-miR-219a-2-3p, hsa-miR-219b-3p, hsa-miR-221-5p, hsa-miR-222-3p, hsa-miR-2277-3p, hsa-miR-23a-3p, hsa-miR-23b-3p, hsa-miR-24-3p, hsa-miR-2467-3p, hsa-miR-2682-5p,
hsa-miR-26a-5p, hsa-miR-26b-5p, hsa-miR-3065-3p, hsa-miR-30a-5p, hsa-miR-30b-3p, hsa-miR-30b-5p, hsa-miR-30c-5p, hsa-miR-30d-5p, hsa-miR-30e-5p, hsa-miR-3122, hsa-miR-3127-3p, hsa-miR-3128, hsa-miR-3135b, hsa-miR-3150a-3p, hsa-miR-3150b-3p, hsa-miR-3153, hsa-miR-3154, hsa-miR-3156-3p, hsa-miR-3163, hsa-miR-3170, hsa-miR-3174, hsa-miR-3175, hsa-miR-3177-5p, hsa-miR-3179, hsa-miR-3183,
hsa-miR-3187-3p, hsa-miR-3189-5p, hsa-miR-3191-3p, hsa-miR-3192-5p, hsa-miR-3194-5p, hsa-miR-3197, hsa-miR-3200-5p, hsa-miR-320a-3p, hsa-miR-320e, hsa-miR-324-3p, hsa-miR-331-3p, hsa-miR-335-5p, hsa-miR-342-5p, hsa-miR-34a-5p, hsa-miR-34b-5p, hsa-miR-34c-3p, hsa-miR-3606-3p, hsa-miR-3606-5p, hsa-miR-3614-5p, hsa-miR-3616-3p, hsa-miR-3616-5p, hsa-miR-3619-3p, hsa-miR-3620-3p, hsa-miR-3622a-5p, hsa-miR-3652,
hsa-miR-365a-3p, hsa-miR-365b-3p, hsa-miR-3664-5p, hsa-miR-3681-3p, hsa-miR-3685, hsa-miR-3689a-3p, hsa-miR-3689b-3p, hsa-miR-3689c, hsa-miR-3714, hsa-miR-376c-3p, hsa-miR-377-5p, hsa-miR-378a-5p, hsa-miR-382-3p, hsa-miR-383-3p, hsa-miR-384, hsa-miR-3913-5p, hsa-miR-3919, hsa-miR-3928-5p, hsa-miR-3934-3p, hsa-miR-3972, hsa-miR-3974, hsa-miR-410-3p, hsa-miR-411-5p, hsa-miR-424-5p, hsa-miR-4257,
hsa-miR-4260, hsa-miR-4270, hsa-miR-4271, hsa-miR-4280, hsa-miR-4282, hsa-miR-4287, hsa-miR-4289, hsa-miR-4298, hsa-miR-4301, hsa-miR-4306, hsa-miR-4311, hsa-miR-4316, hsa-miR-432-5p, hsa-miR-4328, hsa-miR-4423-3p, hsa-miR-4425, hsa-miR-4427, hsa-miR-4430, hsa-miR-4433b-3p, hsa-miR-4434, hsa-miR-4435, hsa-miR-4441, hsa-miR-4443, hsa-miR-4454, hsa-miR-4463,
hsa-miR-4480, hsa-miR-4481, hsa-miR-449b-3p, hsa-miR-449c-5p, hsa-miR-450a-2-3p, hsa-miR-4510, hsa-miR-4516, hsa-miR-4524a-3p, hsa-miR-4524b-3p, hsa-miR-4525, hsa-miR-4528, hsa-miR-4539, hsa-miR-4635, hsa-miR-4639-3p, hsa-miR-4642, hsa-miR-4650-5p, hsa-miR-4655-5p, hsa-miR-4662a-5p, hsa-miR-4664-3p, hsa-miR-4665-3p, hsa-miR-4665-5p, hsa-miR-4668-5p, hsa-miR-4676-5p, hsa-miR-4680-3p, hsa-miR-4684-3p,
hsa-miR-4688, hsa-miR-4691-5p, hsa-miR-4694-3p, hsa-miR-4699-5p, hsa-miR-4700-3p, hsa-miR-4701-5p, hsa-miR-4705, hsa-miR-4706, hsa-miR-4709-3p, hsa-miR-4716-3p, hsa-miR-4719, hsa-miR-4721, hsa-miR-4722-3p, hsa-miR-4723-3p, hsa-miR-4728-5p, hsa-miR-4731-5p, hsa-miR-4736, hsa-miR-4742-3p, hsa-miR-4745-5p, hsa-miR-4749-5p, hsa-miR-4753-3p, hsa-miR-4754, hsa-miR-4755-5p, hsa-miR-4756-3p, hsa-miR-4758-3p,
hsa-miR-4761-3p, hsa-miR-4762-3p, hsa-miR-4763-3p, hsa-miR-4768-3p, hsa-miR-4768-5p, hsa-miR-4770, hsa-miR-4776-5p, hsa-miR-4781-5p, hsa-miR-4784, hsa-miR-4789-5p, hsa-miR-4795-5p, hsa-miR-4797-5p, hsa-miR-483-5p, hsa-miR-484, hsa-miR-485-3p, hsa-miR-486-3p, hsa-miR-487a-3p, hsa-miR-491-5p, hsa-miR-493-5p, hsa-miR-497-5p, hsa-miR-5006-3p, hsa-miR-5008-3p, hsa-miR-500b-3p, hsa-miR-5010-3p, hsa-miR-5010-5p,
hsa-miR-5011-5p, hsa-miR-504-3p, hsa-miR-5088-3p, hsa-miR-5088-5p, hsa-miR-5093, hsa-miR-511-5p, hsa-miR-512-5p, hsa-miR-513a-3p, hsa-miR-513c-3p, hsa-miR-5187-3p, hsa-miR-5187-5p, hsa-miR-5193, hsa-miR-521, hsa-miR-526b-5p, hsa-miR-539-3p, hsa-miR-541-3p, hsa-miR-541-5p, hsa-miR-545-5p, hsa-miR-548a-3p, hsa-miR-548ac, hsa-miR-548ae-3p, hsa-miR-548ah-3p, hsa-miR-548aj-3p, hsa-miR-548am-3p, hsa-miR-548an,
hsa-miR-548aq-3p, hsa-miR-548ar-3p, hsa-miR-548av-3p, hsa-miR-548az-3p, hsa-miR-548bb-3p, hsa-miR-548c-3p, hsa-miR-548d-3p, hsa-miR-548e-3p, hsa-miR-548f-3p, hsa-miR-548g-3p, hsa-miR-548h-3p, hsa-miR-548j-3p, hsa-miR-548q, hsa-miR-548s, hsa-miR-548x-3p, hsa-miR-548z, hsa-miR-555, hsa-miR-5571-3p, hsa-miR-5572, hsa-miR-5582-5p, hsa-miR-5584-5p, hsa-miR-5585-3p, hsa-miR-5589-5p, hsa-miR-562, hsa-miR-5681a,
hsa-miR-5683, hsa-miR-5692a, hsa-miR-5693, hsa-miR-5698, hsa-miR-5699-5p, hsa-miR-5702, hsa-miR-5703, hsa-miR-573, hsa-miR-575, hsa-miR-588, hsa-miR-590-5p, hsa-miR-6079, hsa-miR-6086, hsa-miR-6088, hsa-miR-6126, hsa-miR-6127, hsa-miR-6129, hsa-miR-6130, hsa-miR-6132, hsa-miR-6133, hsa-miR-615-3p, hsa-miR-623, hsa-miR-627-5p, hsa-miR-649, hsa-miR-6499-3p,
hsa-miR-650, hsa-miR-6500-3p, hsa-miR-6508-5p, hsa-miR-651-3p, hsa-miR-6510-5p, hsa-miR-6511a-5p, hsa-miR-6515-5p, hsa-miR-654-5p, hsa-miR-660-3p, hsa-miR-663a, hsa-miR-663b, hsa-miR-671-5p, hsa-miR-6727-3p, hsa-miR-6731-5p, hsa-miR-6732-5p, hsa-miR-6733-5p, hsa-miR-6734-5p, hsa-miR-6736-3p, hsa-miR-6737-3p, hsa-miR-6739-5p, hsa-miR-6743-5p, hsa-miR-6744-5p, hsa-miR-6751-5p, hsa-miR-6752-3p, hsa-miR-6754-5p,
hsa-miR-6756-3p, hsa-miR-6756-5p, hsa-miR-6757-3p, hsa-miR-6757-5p, hsa-miR-6763-5p, hsa-miR-6765-5p, hsa-miR-6766-5p, hsa-miR-6769a-3p, hsa-miR-6769b-3p, hsa-miR-6770-5p, hsa-miR-6773-3p, hsa-miR-6777-5p, hsa-miR-6779-5p, hsa-miR-6780a-5p, hsa-miR-6785-5p, hsa-miR-6787-3p, hsa-miR-6787-5p, hsa-miR-6790-3p, hsa-miR-6792-3p, hsa-miR-6794-3p, hsa-miR-6794-5p, hsa-miR-6795-5p, hsa-miR-6797-5p, hsa-miR-6799-5p, hsa-miR-6801-5p,
hsa-miR-6802-3p, hsa-miR-6803-5p, hsa-miR-6804-5p, hsa-miR-6806-3p, hsa-miR-6808-5p, hsa-miR-6809-3p, hsa-miR-6817-3p, hsa-miR-6820-5p, hsa-miR-6821-3p, hsa-miR-6822-3p, hsa-miR-6823-3p, hsa-miR-6825-5p, hsa-miR-6827-5p, hsa-miR-6828-5p, hsa-miR-6830-3p, hsa-miR-6832-5p, hsa-miR-6833-3p, hsa-miR-6834-5p, hsa-miR-6835-5p, hsa-miR-6836-5p, hsa-miR-6838-5p, hsa-miR-6844, hsa-miR-6854-5p, hsa-miR-6855-5p, hsa-miR-6858-3p,
hsa-miR-6864-5p, hsa-miR-6865-3p, hsa-miR-6866-3p, hsa-miR-6870-3p, hsa-miR-6871-5p, hsa-miR-6873-3p, hsa-miR-6879-3p, hsa-miR-6881-5p, hsa-miR-6883-5p, hsa-miR-6887-5p, hsa-miR-6889-5p, hsa-miR-6893-5p, hsa-miR-7-5p, hsa-miR-7106-3p, hsa-miR-7106-5p, hsa-miR-7107-5p, hsa-miR-7108-5p, hsa-miR-7109-5p, hsa-miR-7110-3p, hsa-miR-7111-3p, hsa-miR-7150, hsa-miR-7155-5p, hsa-miR-7157-3p, hsa-miR-7515, hsa-miR-758-3p,
hsa-miR-765, hsa-miR-766-5p, hsa-miR-7850-5p, hsa-miR-7851-3p, hsa-miR-7855-5p, hsa-miR-7975, hsa-miR-8067, hsa-miR-8068, hsa-miR-8073, hsa-miR-8081, hsa-miR-8085, hsa-miR-8485, hsa-miR-873-3p, hsa-miR-877-3p, hsa-miR-885-3p, hsa-miR-891a-3p, hsa-miR-921, hsa-miR-924, hsa-miR-92a-1-5p, hsa-miR-92a-3p, hsa-miR-92b-5p, hsa-miR-93-3p, hsa-miR-937-5p, hsa-miR-939-5p, hsa-miR-940,
hsa-miR-9500
